MERETHOXYLLINE PROCAINE
Homo sapiens, Harmonizome dataset DGIdb Drug Targets 2026

Link: https://dgidb.org/results?searchType=drug&searchTerms=MERETHOXYLLINE PROCAINE
Set type: drug
Association: protein-drug associations by data aggregation and curation
Measurement: association by data aggregation

Genes (10):
SCN7A SCN11A SCN3A SCN4A SCN2A SCN8A SCN1A SCN10A SCN9A SCN5A
